Set: subapical complex
Species: Homo sapiens
Database: Harmonizome dataset COMPARTMENTS Text-mining Protein Localization Evidence Scores
Description: The most apical region of the lateral plasma membrane of an invertebrate epithelial cell. The subapical complex lies above the zonula adherens and the septate junction, and is comparable to the position of the tight junction of vertebrate cells. (Gene Ontology, GO_0035003)
Set type: cellular component
Association: protein-cellular component associations from automated text-mining of biomedical literature
Measurement: association by text-mining

Genes (175):
AQP2, CRB1, PALS1, MAL2, CRB2, MYO5B, CFTR, RAB11A, AQP8, PIGR, MYO5C, PDZK1, TJP1, AQP6, EEA1, DNAH8, MAL, NHERF1, CRB3, AVP, ATP7A, BICC1, CAB39, OCLN, LIX1,
SLC5A4, LIN7A, ATP7B, EZR, SLC9A8, MPP3, AQP3, LRP2, ATP6V1B1, SYT8, RAB3D, RAB27B, SYBU, STX3, AQP4, ATP6V1E1, PTH, CD164, FGF4, CLDN9, TPD52, MYO6, HYI, UBE2D1, PARD6A,
NAA15, MPDZ, NUBP1, DPP4, ARHGAP44, ADCY10, SOX18, GOLM1, ADGRG2, CDH1, PATJ, AQP7, DCTN4, AVPR2, AKAP10, MYO1A, FAT4, ATP6V1A, FANCL, AVIL, FICD, STK24, ATP6V1B2, AQP5, SLCO1A2,
LCT, CLRN1, NHERF4, CYSLTR1, SCNN1G, ESPN, ABCC1, TF, AGTR2, MYO1F, PLCB3, LIN7C, ANPEP, RAB8A, DSP, TGOLN2, SOAT2, STRADA, PHF13, ZCCHC7, MYBL1, ALPI, CLDN1, AQP11, SI,
CLDN7, AQP1, SLC9A2, RAB23, PLBD2, SEPTIN7, RHOU, PERP, ACBD3, ACE, RAB27A, HOXD13, COMMD1, MYO1D, CLCN3, MAD2L2, MC4R, POU3F4, CD79A, STK26, RPL21, PDZK1IP1, RHCG, SLC26A4, PINX1,
CAV1, ARF6, CLASP1, PACS1, SLC12A1, KRT7, JUP, SCNN1B, DBN1, SLC11A2, TG, PKD2, CLMP, CRY2, DRD3, MAGEA3, DCT, KRT20, ARHGDIB, RAB25, PLS1, SCARB1, LAMP2, KCNJ4, CLCN5,
CD59, UNC13D, ATP12A, ATP4A, AJUBA, TFRC, SLCO4A1, STX4, SLCO1C1, CLIC1, STX16, SLC26A3, ATOX1, CLDN16, ATXN2, YES1, SDC3, PIKFYVE, PIGA, MC3R, MSN, KRT8, MARCKS, GDI2, DYNC1H1
